Organism: Homo sapiens
Source: ChEA3 tissue library, liver
Content: genes co-expressed with the factor in samples of this tissue

Co-expressed genes (300):
FBRSL1, DCAF15, CLASRP, BICRA, REXO1, MAP3K10, CAPN15, SBNO2, INPP5E, ZNF865, DOT1L, CIC, SCAF1, PPP1R12C, ZFPM1, TYK2, FBRS, XAB2, CCDC9, BRF1, MAP2K7, CACTIN, EPN1, ELL, MED25,
RTEL1-TNFRSF6B, TNK2, ZNF628, DHX34, ZDHHC8, RP11-958N24.1, FZR1, UBALD1, ANO8, ERF, MIB2, PNPLA6, PKD1P1, ATG2A, ANAPC2, SETD1A, CRTC1, CASKIN2, ZNF598, EML3, TSC2, WIZ, SF3A2, UBXN6, TELO2,
RTEL1, PRR14, RP11-1212A22.1, GMEB2, KMT5C, MAU2, CHERP, E4F1, ZNF316, BRD4, TMEM259, ENGASE, INO80B, SNAPC4, TEPSIN, FKBP8, DENND4B, TICAM1, ZNF335, GGA1, ALDH16A1, POLRMT, OGFR, GIGYF1, CLCN7,
TNRC18, CSNK1G2, MAP1S, MAP3K11, AGAP3, PHRF1, ARHGAP4, PLEKHM2, HDAC10, FAAP100, ZNF787, BTBD2, ZBTB17, ARHGAP33, DVL1, SF1, PKD1P6, RNF44, USF2, PPP1R37, SLC12A9, ZNF282, NPEPL1, RAB11B, MBD3,
SHANK3, SYMPK, DUS3L, GAK, AP5Z1, NOTCH1, CXXC1, RNPEPL1, TUBGCP6, CTBP1, AMDHD2, TBC1D10B, MZF1, CHTF18, ZC3H3, MLLT1, UBALD2, SAFB2, PKD1, SETD1B, MGRN1, TRABD, TSNARE1, NDOR1, KLF16,
SART1, CPSF1, INTS1, PER1, TLE5, PTPN23, LRCH4, DGKZ, FAM229A, ZNF777, SIN3B, DAZAP1, MTA1, ARHGDIA, RIN3, RARA, UCKL1, MEF2B, APBA3, ZNF653, ARAP1, IRF2BP1, STRN4, UPF1, HSF1,
CRTC2, TAMALIN, SCNN1D, BRAT1, BAG6, ABHD16B, UNKL, ABHD17A, SLC2A4RG, MED26, PRKD2, CEBPB, CAPN10, TRAPPC12, ATF6B, RAVER1, DHX16, GAA, MYO9B, SH2B2, LMF2, ZMIZ2, MAP3K6, SCRIB, ATP13A1,
FBXO46, MED16, AP2A1, LZTR1, FIZ1, MIDN, D2HGDH, SSBP4, SH2B1, TJAP1, SAMD1, SH3BP5L, U2AF2, CROCC, MED15, ZBTB7B, AC255361.1, ZNF467, ZNF512B, PCNX3, ZNF707, MAP3K3, CCDC61, ZNF444, ZNF784,
ZBTB7A, PCED1A, ZNF579, SAMD4B, TECPR1, CENPB, MBD6, MCOLN1, PPP6R1, BORCS8-MEF2B, STX4, DDX54, HCFC1, CC2D1A, C1orf159, NOC4L, ZNF276, VPS9D1, TLNRD1, TBC1D17, SLC38A10, MTSS2, GLI4, FLYWCH1, SAP25,
ATP6V0C, IFFO1, RABEP2, ZNF513, CLUH, AKT2, NFKB2, RANGAP1, COL18A1, FBXL14, TAF1C, INAFM1, TAOK2, ZNF358, FMNL1, RING1, FAM157A, CNOT3, PAK4, INO80E, GSK3A, HEXD, ZSWIM4, MINK1, RP11-514P8.6,
NPRL3, PIAS4, SMPD4, ULK1, GNB2, UNK, NCAPH2, RP11-192H23.4, CARD9, LTBP3, FRS3, PITPNM1, RHBDF2, CCDC97, PPAN-P2RY11, SRRT, KAT2A, AXIN1, PRR22, RPL28, WDR90, ATXN2L, YJU2B, SIRT6, SBF1,
EHBP1L1, SACK1H, ZNF219, XRCC3, PCSK4, RHOT2, FBXW4, C19orf47, MED24, KLHDC4, PLEKHH3, ZC3H4, PATZ1, SPI1, MXD3, GRK2, WAS, ESS2, ABCA2, RAD23A, PIDD1, GTPBP6, NELFA, SEMA6C, ADAMTSL4

Transcription factor: RFX1 (regulatory factor X1)
